Organism: Escherichia coli K-12
Source: Gene Ontology annotations
Aspect: molecular function
Evidence codes: IBA biological aspect of ancestor; IDA direct assay; IEA electronic annotation

Genes annotated directly (1):
- pnuC: enables, IDA PMID:15561822; IEA; IBA

GO term: nicotinamide riboside transmembrane transporter activity
Enables the transfer of nicotinamide riboside, which is a pyridine-3-carboxamide covalently bonded to a ribose sugar, from one side of a membrane to the other.
Identifier: GO:0034257
Parent terms: is a nucleoside transmembrane transporter activity
